# MP_INCREASED_OVULATION_RATE

Organism: Mus musculus
Source: MSigDB 2026.2.Mm, Mammalian Phenotype Ontology

increase in the frequency in which an ovum (or ova) is/are released from a rupturing ovarian follicle(s)

Members (5):
- Eef2k (eukaryotic elongation factor-2 kinase)
- Aqp8 (aquaporin 8)
- Gpr149 (G protein-coupled receptor 149)
- Abhd2 (abhydrolase domain containing 2)
- Inha (inhibin alpha)

Exact source: MP:0031411
